regulation of skeletal muscle contraction via regulation of action potential
Macaca mulatta, Gene Ontology annotations

Any process that modulates the frequency, rate or extent of skeletal muscle contraction by depolarization of muscle membrane and ionic fluxes.

Identifier: GO:0014861
Parent terms: is a regulation of skeletal muscle contraction; is a regulation of action potential
Regulates: regulates regulation of skeletal muscle contraction by action potential
Aspect: biological process
Evidence codes: IEA electronic annotation

Genes annotated directly (1):
- KCNJ2 (potassium inwardly rectifying channel subfamily J member 2): involved in, IEA
